microRNA set: inhibitory synapse assembly (GO:1904862)
Species: Mus musculus
Database: miEAA, GO Annotations indirect mature

microRNAs (70):
- mmu-miR-466b-3p
- mmu-miR-10b-5p
- mmu-miR-5112
- mmu-miR-5101
- mmu-miR-9-5p
- mmu-miR-686
- mmu-miR-669m-3p
- mmu-miR-882
- mmu-miR-129-5p
- mmu-miR-362-3p
- mmu-miR-24-3p
- mmu-miR-149-5p
- mmu-miR-504-5p
- mmu-miR-292a-5p
- mmu-miR-3474
- mmu-miR-466l-3p
- mmu-miR-30e-5p
- mmu-miR-1192
- mmu-miR-34b-5p
- mmu-miR-96-5p
- mmu-miR-1b-5p
- mmu-miR-541-5p
- mmu-miR-7b-5p
- mmu-miR-706
- mmu-miR-224-5p
- mmu-miR-466c-3p
- mmu-miR-539-5p
- mmu-miR-3089-3p
- mmu-miR-10a-5p
- mmu-miR-1954
- mmu-let-7b-5p
- mmu-miR-466m-3p
- mmu-miR-1894-5p
- mmu-miR-297b-3p
- mmu-miR-340-5p
- mmu-miR-466e-3p
- mmu-miR-3103-3p
- mmu-miR-17-5p
- mmu-miR-669f-3p
- mmu-miR-3473c
- mmu-miR-425-5p
- mmu-miR-15a-5p
- mmu-miR-495-3p
- mmu-miR-1943-5p
- mmu-miR-329-3p
- mmu-miR-297a-5p
- mmu-miR-327
- mmu-miR-339-5p
- mmu-miR-297b-5p
- mmu-miR-290a-5p
- mmu-miR-466o-3p
- mmu-miR-185-5p
- mmu-miR-466d-3p
- mmu-miR-466n-3p
- mmu-miR-124-3p
- mmu-miR-758-3p
- mmu-miR-297c-5p
- mmu-miR-692
- mmu-miR-181a-5p
- mmu-miR-3065-5p
- mmu-miR-223-3p
- mmu-miR-182-5p
- mmu-miR-3473a
- mmu-miR-324-3p
- mmu-miR-467g
- mmu-miR-136-5p
- mmu-miR-466p-3p
- mmu-miR-376c-3p
- mmu-miR-466a-3p
- mmu-miR-466i-3p
